GO term: zeta DNA polymerase complex
Species: Danio rerio
Database: Gene Ontology annotations
Description: A heterodimeric DNA polymerase complex that catalyzes error-prone DNA synthesis in contexts such as translesion synthesis and double-stranded break repair. First characterized in Saccharomyces, in which the subunits are Rev3p and Rev7p; a third protein, Rev1p, is often associated with the polymerase dimer.
Identifier: GO:0016035
Parent terms: is a DNA polymerase complex
Aspect: cellular component
Evidence codes: IBA biological aspect of ancestor; IEA electronic annotation; ISS sequence or structural similarity

Genes annotated directly (2):
- mad2l2 (mitotic arrest deficient 2 like 2): part of, ISS; IBA
- rev3l (REV3 like, DNA directed polymerase zeta catalytic subunit): part of, IEA
